Organism: Homo sapiens
Source: Harmonizome dataset Pathway Commons Protein-Protein Interactions
Set type: interacting protein
Association: protein-protein associations from low-throughput or high-throughput protein-protein interaction data
Measurement: association by data aggregation

Genes (670):
ABCA1, ABCA9, ABCB1, ABRA, ACACA, ACACB, ACSL1, ACSL3, ACSL4, ACTC1, ACTG1, ADAMTS20, ADIPOR1, ADNP, AFAP1, AFG3L2, AGK, AGPAT1, AGPS, AHNAK, AHNAK2, AIFM1, AIFM2, AJAP1, AKAP8,
AKAP8L, ALDH3A2, ALPK3, AMT, ANLN, ANXA2, AP4B1, APMAP, ARFGAP1, ARFGEF1, ARFGEF2, ARG1, ARID4B, ARID5B, ARL1, ARL8B, ARMC10, ATAD3A, ATAD3B, ATM, ATP12A, ATP1A1, ATP1B3, ATP2A2, ATP2B4,
ATP5F1A, ATP5F1B, ATP5F1C, ATP5MF, ATP5PB, ATP5PO, ATP6V1D, ATR, AUP1, B3GNT1, BAG2, BAG3, BAG4, BAG6, BAHCC1, BCAP31, BICRA, BPTF, BRD10, BRWD1, BUB1, C4A, CACNA1G, CAD, CALCOCO2,
CALD1, CALM1, CAMK2D, CANX, CAPRIN1, CAVIN1, CAVIN3, CBFB, CCM2L, CCNC, CD93, CDC26, CDC42EP1, CDK19, CDK5RAP2, CDK5RAP3, CDV3, CDYL, CENPV, CEP170, CEP55, CERS1, CFAP91, CFL1, CHAF1B,
CHCHD3, CIP2A, CKAP4, CLCC1, CLEC11A, CLEC4M, CLPB, CLPTM1, CLPX, CLSTN1, CNOT11, CNOT4, CNTN5, COMT, COPA, COPB1, COPB2, CPSF2, CPSF6, CROCC, CSF1, CSMD2, CSTF1, CTBP1, CTNND1,
CTPS1, CTR9, CYB5R3, CYBA, CYC1, CYP2U1, CYP51A1, DACT1, DCP1A, DDB1, DDOST, DDX17, DDX20, DDX24, DDX47, DDX51, DDX6, DENND3, DENND6B, DHCR7, DHRS7, DHRS7B, DHX58, DIP2B, DIRAS2,
DNAH8, DNAJA1, DNAJA2, DNAJB1, DNAJB11, DNAJB6, DNAJC7, DNAJC9, DPM1, DSTN, DUSP15, DYNC1H1, DYNC1I2, DYNC1LI1, DYNC1LI2, DYNLRB1, ECSIT, EDC3, EEF1A1, EEF1G, EGFR, EHHADH, ELFN1, EMD, EP400,
EPC1, EPHX1, ERBIN, ERC1, ERP44, ESYT1, ESYT2, ETV3, ETV6, EXOSC1, FAAH, FAF2, FAHD1, FAM117B, FAM234A, FANCD2, FANCM, FAR1, FASTKD1, FDFT1, FECH, FERMT3, FHL2, FLNA, FLOT2,
FLYWCH2, FN1, FOLH1, FOSL1, FOSL2, FOXC2, FOXP1, FRMD6, FRMPD4, FZD10, FZR1, GABRB1, GABRR1, GANAB, GCN1, GDPD1, GEMIN5, GET3, GET4, GFPT1, GLUD1, GNPAT, GOLGA2, GPAT4, GPR158,
GSK3B, GTF3C4, H1-1, H2AC13, H2AC4, H2AZ1, H2BC14, H3-3A, HACD3, HADHA, HADHB, HAX1, HCFC2, HEATR1, HECTD1, HIRA, HK1, HLA-C, HM13, HNF4A, HNRNPC, HOXA10, HOXB5, HSD17B12, HSD17B4,
HSPA1B, HSPA1L, HSPA2, HSPA4, HSPA4L, HSPA8, HSPB1, HSPBP1, HSPD1, HSPH1, HUWE1, HYOU1, IGF2BP2, IGF2BP3, IL16, IL1B, IMMT, IMPDH2, INPP5D, INSM1, IPO7, IPO8, IRAG1, IRAK2, ITGAL,
JUN, KALRN, KANK2, KARS1, KBTBD3, KCNG3, KIAA0319, KIF12, KIF20B, KLF10, KLHDC2, KLHL29, KMT2A, KPNA2, KRT10, LAMTOR1, LBX2, LCN12, LETM1, LGALS1, LGALS7B, LIMS1, LMAN2, LMBR1, LMNA,
LONP1, LOX, LPCAT1, LRP1B, LRPPRC, LRRC59, LUZP1, MAGEB10, MAGI1, MAP1A, MAP3K1, MAP3K5, MAP3K7, MAP7D1, MAST4, MATN4, MAX, MCF2L2, MCM4, MCTP2, MDN1, MED12, MED12L, MED13, MED13L,
MED14, MED15, MED16, MED17, MED20, MED23, MED24, MED25, MED26, MED27, MED29, MED4, MED8, MED9, MFHAS1, MIB1, MIDEAS, MLF2, MME, MOGS, MON2, MRGBP, MRPL14, MRPL44, MRPL53,
MRPS25, MRTFA, MTDH, MTHFD1, MTRF1, MTX1, MUC3A, MUC5AC, MYC, MYH9, MYO18A, MYO1D, MZT2B, NABP2, NAIP, NAV3, NCLN, NCOR1, NCOR2, NDUFA10, NDUFA9, NDUFAF3, NDUFB4, NDUFS2, NDUFS3,
NFIL3, NHERF1, NIPSNAP1, NLRX1, NNT, NOLC1, NOMO1, NOMO2, NONO, NOP58, NPC1L1, NPR1, NPTX2, NRDC, NRF1, NSDHL, NUCKS1, NUP205, NUP210, NUP93, NUP98, OBSCN, OPA1, OPHN1, OSBPL8,
OTUD4, P3H1, PADI2, PALD1, PCBP2, PCNA, PDHA2, PDIA5, PDLIM4, PDLIM7, PDS5B, PFDN2, PGAM5, PGD, PGRMC1, PGRMC2, PHF20, PHF6, PHGDH, PHLDB2, PIKFYVE, PITX2, PKM, PLA2G4A, PLEKHH1,
PLOD2, PML, POLG, POLR2A, POLR2B, POLR3A, POP4, POTEH, PPA2, PPIP5K2, PPP2R3B, PPP6C, PPT1, PREX2, PRG4, PRKAR1B, PRKAR2A, PRKDC, PRPF6, PRR11, PRRC2A, PSMA3, PSMC1, PSMC6, PSMD2,
PTBP1, PTGES2, PTOV1, PTPN1, PYCR2, QPCTL, RAB11A, RAB11FIP5, RAB14, RAB2A, RAB4A, RAB5B, RAB5C, RAB6A, RAB7A, RAB8A, RAD23B, RAD50, RAG1, RAI14, RALGAPA1, RAP2B, RARS1, RBFA, RBFOX2,
RBM10, RBM39, RBMS2, RBPJ, RCN1, RDH11, RDH13, RFC3, RFC4, RFX7, RIF1, RIMS2, RNF130, RPL13, RPL14, RPL26L1, RPL3, RPL30, RPN1, RPP30, RPRD2, RPS10, RPS16, RPS2, RPS21,
RPS23, RPS27L, RRM1, RRP1B, RTN4, RUNX1, RUNX2, RUVBL1, RUVBL2, SACK1F, SACM1L, SACS, SAMD9L, SBNO2, SCAMP3, SCCPDH, SCFD1, SCO2, SDF2L1, SDF4, SDHA, SEC11C, SEC22B, SEC24C, SEC61A1,
SERPINH1, SETX, SGO2, SGTA, SH3BP4, SH3RF1, SHANK2, SHE, SIPA1L3, SLC16A1, SLC25A10, SLC25A3, SLC25A5, SLC3A2, SLC7A5, SMARCA5, SMC1A, SMC3, SMC4, SMC6, SMTN, SMYD4, SNRPD2, SNRPF, SNX19,
SPAG5, SPATA31H1, SPTLC1, SPTLC2, SQOR, SRP68, SRP72, SRP9, SRPRB, SRSF11, SSBP1, SSR1, SSR4, ST13, ST6GALNAC6, STT3A, STT3B, STUB1, SUCLA2, SUCLG1, SUCLG2, SYNE1, TAF2, TBC1D15, TBCD,
TBL2, TCF12, TDG, TENM2, TEX2, TF, TFAM, TFRC, TIMM50, TKT, TM9SF1, TM9SF4, TMED9, TMEM131L, TMEM161A, TMPRSS11A, TMT1A, TMX1, TNFRSF18, TNFRSF1A, TNPO1, TNR, TNS2, TOMM70, TOR1AIP1,
TP53, TPH1, TPP1, TRABD2A, TRAFD1, TRAK1, TRAP1, TRIM21, TRIM28, TRIP13, TRPM1, TRRAP, TSN, TTI1, TUBA1A, TUBA1B, TUBA1C, TUBA4A, TUBB3, TUBB4B, TUBB6, TUBB8, TUFM, TXN, UBA1,
UBA52, UBAC2, UBC, UBE3C, UBL4A, UBTF, UNC45A, UQCRFS1, USP10, USP36, USP48, UTRN, VAC14, VAT1, VCP, VDAC2, WDFY3, WIPF1, WRNIP1, XKRX, XPO1, XPO5, XRCC5, XYLT1, YAF2,
YBX1, YME1L1, YWHAB, YWHAE, YWHAG, YWHAQ, YWHAZ, ZBTB18, ZBTB40, ZC3H18, ZC3H7B, ZFHX3, ZMPSTE24, ZNF106, ZNF354B, ZNF541, ZNF586, ZNF703, ZNF740, ZZEF1

Gene set: DNAJB12
DnaJ (Hsp40) homolog, subfamily B, member 12. DNAJB12 belongs to the evolutionarily conserved DNAJ/HSP40 family of proteins, which regulate molecular chaperone activity by stimulating ATPase activity. DNAJ proteins may have up to 3 distinct domains: a conserved 70-amino acid J domain, usually at the N terminus; a glycine/phenylalanine (G/F)-rich region; and a cysteine-rich domain containing 4 motifs resembling a zinc finger domain (Ohtsuka and Hata, 2000 [PubMed 11147971]).[supplied by OMIM, Mar 2008] (NCBI Entrez Gene Database, 54788)
Link: http://www.ncbi.nlm.nih.gov/gene/54788
